Organism: Homo sapiens
Source: DISEASES (Jensen lab), knowledge channel; confidence from 1 to 5

Genes annotated directly: confidence 5, MedlinePlus | confidence 4, UniProtKB-KW (22):
- ABCA4 (ATP binding cassette subfamily A member 4)
- ADAM9 (ADAM metallopeptidase domain 9)
- CACNA1F (calcium voltage-gated channel subunit alpha1 F)
- CDHR1 (cadherin related family member 1)
- CNNM4 (cyclin and CBS domain divalent metal cation transport mediator 4)
- CRX
- DRAM2 (DNA damage regulated autophagy modulator 2)
- GUCA1A (guanylate cyclase activator 1A)
- GUCY2D (guanylate cyclase 2D, retinal)
- KCNV2 (potassium voltage-gated channel modifier subfamily V member 2)
- PITPNM3 (PITPNM family member 3)
- POC1B (POC1 centriolar protein B)
- PROM1 (prominin 1)
- PRPH2 (peripherin 2)
- RAB28 (RAB28, member RAS oncogene family)
- RAX2 (retina and anterior neural fold homeobox 2)
- RIMS1 (regulating synaptic membrane exocytosis 1)
- RPGR (retinitis pigmentosa GTPase regulator)
- RPGRIP1 (RPGR interacting protein 1)
- SEMA4A (semaphorin 4A)
- TTLL5 (tubulin tyrosine ligase like 5)
- UNC119 (unc-119 lipid binding chaperone)

Genes annotated directly: confidence 5, MedlinePlus (10):
AIPL1 CACNA2D4 CERKL CFAP410 CNGA3 CNGB3 CRB1 EYS PDE6C TULP1

Genes annotated directly: confidence 4, UniProtKB-KW (8):
- CEP78 (centrosomal protein 78)
- TLCD3B (TLC domain containing 3B)
- CEP250 (centrosomal protein 250)
- CFAP418 (cilia and flagella associated protein 418)
- PCYT1A (phosphate cytidylyltransferase 1A, choline)
- PPP2R3C (protein phosphatase 2 regulatory subunit B''gamma)
- ALMS1 (ALMS1 centrosome and basal body associated protein)
- PCARE (photoreceptor cilium actin regulator)

Term: cone-rod dystrophy
A retinal degeneration that characterized by progressive deterioration of the cone and rod photoreceptor cells.
Identifier: DOID:0050572
Synonyms: cone-rod degeneration; cone rod degenerations; cone-rod dystrophies; cone-rod retinal dystrophies; cone rod retinal dystrophy; CORD
Parent terms: is a monogenic disease; is a fundus dystrophy; is a Hereditary Eye Diseases
